# ZBTB45 (zinc finger and BTB domain containing 45)

Organism: Homo sapiens
Source: ChEA3 tissue library, breast
Content: genes co-expressed with the factor in samples of this tissue

Co-expressed genes (300):
HSPBP1, SCAF1, WDR18, GSK3A, AKT1S1, TBL3, CLPTM1, IRF2BP1, ZNF628, NELFB, SLC33A2, DOHH, ZNF865, TRIM28, ZNF524, SLC25A1, SIRT6, JOSD2, ARHGDIA, WDR24, ZNHIT2, ZFPL1, TBC1D10B, ZNF787, RAVER1,
KLC2, NACC1, NR2F6, FPGS, RPUSD1, GPS1, TMEM129, TMEM250, PPP2R1A, ENDOG, FBXW5, STRN4, SLC75A1, FIZ1, TAF6, PGAP6, COPE, FAM174C, AP2A1, PWWP2B, STUB1, COMTD1, INTS5, TAF6L, SH3GL1,
CAPN1, GIPC1, FAM234A, YDJC, PIAS4, SCAND1, SSNA1, CPTP, CCDC97, MIF, EEFSEC, SLC25A10, SGTA, VARS1, MED16, TSR3, GPR137, SLC35A4, YIF1A, ATP13A2, UBE2M, PAK4, ABHD16B, RAI1, FBXL19,
PSKH1, NOC4L, MEN1, CAMSAP3, GNB2, ZNF205, HPS6, RAB1B, MRPS2, MRPL12, CHPF, UNC45A, SLC4A2, LYPLA2, ZNF777, ACTR1B, PKP3, SHKBP1, FASTK, TAB1, PFKL, ATP5F1D, MLST8, ATP6V0C, TSSC4,
RNH1, BCKDK, MRPL4, POLD2, PRR7, SCAP, CHERP, ERF, SNAPC2, DNPH1, INTS1, MBOAT7, ANTKMT, ZNF282, TSC22D4, SF3A2, CHMP1A, CTU2, HMG20B, PCNX3, PRXL2B, ZNF837, U2AF2, C1orf122, RBM42,
POLD1, CCDC71, PPP4C, BTBD2, ISOC2, TTLL12, MRPL28, PRKCSH, SPNS1, FKBP8, NR1H2, PTPN23, GPAA1, SAMD1, TMEM102, JUP, REPIN1, ZNF316, PTPA, ZNF768, RPS6KA4, POLRMT, TRMT61A, FBXW9, MAP3K11,
BCAT2, FAM89B, CTXN1, ECSIT, MRPS34, ZDHHC12, ALDOA, RUSF1, CAPNS1, LMTK3, MPG, PRR12, BCKDHA, VPS51, FZR1, PTBP1, CENPB, ANAPC2, LSR, SARS2, METTL26, SLC52A2, BAG6, FASTKD4, DNAAF5,
STK11, SEPTIN9, PTMS, WIZ, CORO1B, SPATA2L, NHSL3, TCF3, NCLN, PACSIN3, GNA11, FARSA, TICAM1, MAP2K2, MGAT4B, PPP5C, MYPOP, SPRYD3, HACL2, PTOV1, SCAMP4, OXLD1, MED25, PHPT1, THOP1,
PIGQ, PPDPF, CRB3, PIK3R2, NAGLU, ZNF444, KPTN, NUDT16L1, MOSPD3, DDX41, CDK2AP2, RCC1L, PRCC, SNAPC4, TECR, ZNF784, EDC4, ACTL10, DDX49, G6PC3, KDF1, PRPF31, ADISSP, PAFAH1B3, SLC29A2,
CSNK1G2, PCBP1, ZC3H3, CIZ1, ZNF598, ZNF668, CEP170B, SLC25A22, MAP1S, DAPK3, DGKZ, GIT1, ZNF653, MYG1, FBRS, IFRD2, EPN1, TPRA1, DEXI, IMPDH1, MOGS, ZNF213, PRRG2, ATAD3A, AAMP,
ARMC5, CCDC22, DCAF15, SDF2L1, ATG4D, MBD3, SSBP4, SLC25A23, LRRC45, SDF4, SIX5, AGRN, ADRM1, RUVBL2, TRIP6, RUSC1, FBXL15, FBXO46, NOC2L, MZT2B, HRAS, MLF2, CARM1, PPP1R37, UBXN6,
FBRSL1, SSH3, DYNC2I2, SAC3D1, FNDC10, MRM1, TP53I13, CSK, SLC38A10, RTL8A, ZC3H4, NPDC1, MRPS26, PPP1R26, LONP1, NAA80, SLC25A39, ZER1, BAX, ZNF446, BSG, LRP3, PTGES2, MVD, NDUFB7
